Organism: Rattus norvegicus
Source: Gene Ontology annotations
Aspect: biological process
Evidence codes: ISO sequence orthology

Genes annotated directly (3):
- Clcf1 (cardiotrophin-like cytokine factor 1): involved in, ISO
- Il4 (interleukin 4): acts upstream of or within, ISO
- Stat6 (signal transducer and activator of transcription 6): acts upstream of or within, ISO

Further genes annotated to more specific terms (1):
- Tnfsf4 (TNF superfamily member 4)

GO term: positive regulation of isotype switching to IgE isotypes
Any process that activates or increases the frequency, rate or extent of isotype switching to IgE isotypes.
Identifier: GO:0048295
Synonyms: positive regulation of class switch recombination to IgE isotypes; positive regulation of class switching to IgE isotypes; positive regulation of isotype switch recombination to IgE isotypes; up regulation of isotype switching to IgE isotypes; up-regulation of isotype switching to IgE isotypes; upregulation of isotype switching to IgE isotypes
Parent terms: is a positive regulation of isotype switching; is a regulation of isotype switching to IgE isotypes
Regulates: positively regulates isotype switching to IgE isotypes
Child terms with annotated genes: positive regulation of interleukin-4-dependent isotype switching to IgE isotypes (1)
